Organism: Rattus norvegicus
Source: Rat Genome Database disease ontology annotations
Evidence codes: IEP expression pattern; ISO sequence orthology

Genes annotated directly (21):
- Arg1 (arginase 1): ISO from CTD PMID:26699812
- Atf6 (activating transcription factor 6): ISO from CTD PMID:25324550
- Cfd (complement factor D): ISO from CTD PMID:22832039
- Chit1 (chitinase 1): ISO PMID:19347743
- Clca1 (chloride channel accessory 1): ISO PMID:17637221
- Cyp2e1 (cytochrome P450, family 2, subfamily e, polypeptide 1): ISO PMID:20514434
- Ddit3 (DNA-damage inducible transcript 3): ISO from CTD PMID:25324550
- Ephx1 (epoxide hydrolase 1): susceptibility, ISO PMID:17159790
- Gstm1 (glutathione S-transferase mu 1): susceptibility, ISO PMID:9055949
- Gstt1 (glutathione S-transferase theta 1): ISO from CTD PMID:17563610
- Hspa5 (heat shock protein family A (Hsp70) member 5): ISO from CTD PMID:25324550
- Il1b (interleukin 1 beta): ISO from CTD PMID:8473757
- Nlrp3 (NLR family, pyrin domain containing 3): ISO from CTD PMID:24142982
- Nos2 (nitric oxide synthase 2): IEP PMID:12051993; ISO from CTD PMID:12160931; ISO PMID:12160931
- Prdx1 (peroxiredoxin 1): ISO from CTD PMID:22537621
- Prdx2 (peroxiredoxin 2): ISO from CTD PMID:22537621
- Serpina1 (serpin family A member 1): ISO from CTD PMID:12368052
- Spp1 (secreted phosphoprotein 1): ISO from CTD PMID:16221779
- Tnc (tenascin C): ISO PMID:10950882
- Tnf (tumor necrosis factor): ISO from CTD PMID:20486865
- Tpm4 (tropomyosin 4): ISO from CTD PMID:22537621

Disease: asbestosis
A pneumoconiosis caused by inhalation and retention of asbestos fibers.
Identifier: DOID:10320
Synonyms: Asbestoses; Idiopathic Interstitial Pneumonitis - from Asbestos Exposure; Pulmonary Fibrosis - from Asbestos Exposure
Parent terms: is a pneumoconiosis
